Apoptosis regulator BAX (BAX)
Therapeutic Target Database, clinical trial target

Gene: BAX
Synonyms: Bcl-2-like protein 4; Bcl2-L-4
Function: Plays a role in the mitochondrial apoptotic process. Under normal conditions, BAX is largely cytosolic via constant retrotranslocation from mitochondria to the cytosol mediated by BCL2L1/Bcl-xL, which avoids accumulation of toxic BAX levels at the mitochondrial outer membrane (MOM). Under stress conditions, undergoes a conformation change that causes translocation to the mitochondrion membrane, leading to the release of cytochrome c that then triggers apoptosis. Promotes activation of CASP3, and thereby apoptosis.

Drugs by highest clinical status
Phase 2/3: Thymoquinone
